Transcription factor: Ewsr1 (Ewing sarcoma breakpoint region 1)
Species: Mus musculus
Database: TFLink, small-scale evidence

Targets (3):
- Fgf10 (fibroblast growth factor 10): inferred by curator [TRRUST]; PMID 25109552, 29087512
- Tert (telomerase reverse transcriptase): inferred by curator [TRRUST]; PMID 14678994, 29087512
- Upp1 (uridine phosphorylase 1): inferred by curator [TRRUST]; PMID 16537893, 29087512
